Carbohydrate Derivative Transport (GO:1901264)
Homo sapiens, Enrichr library GO Biological Process 2026

Set type: genes annotated to a Gene Ontology biological process
Resource: http://www.geneontology.org/

Genes (24):
PLTP, SLC29A1, SCARB1, LBP, CLN3, SLC29A2, CD44, HMMR, NPC2, STAB2, ABCC5, SPNS1, MFSD2A, CPTP, LYVE1, SLC15A4, SLC15A3, VLDLR, PLA2G10, SLC29A3, SLC17A5, SLC15A2, ABCG1, SLC25A19
